Disease: acne
Species: Caenorhabditis elegans
Database: Alliance of Genome Resources disease annotations
Description: A sebaceous gland disease characterized by areas of blackheads, whiteheads, pimples, greasy skin, and possibly scarring.
Identifier: DOID:6543
Synonyms: acne varioliformis; acne vulgaris; frontalis acne
Parent terms: is a Acneiform Eruptions; is a sebaceous gland disease
Evidence codes: IEA electronic annotation

Associated genes (3):
- ctl-1 (Catalase-2): marker via orthology, IEA based on CAT (Hsa)
- ctl-2 (Peroxisomal catalase 1): marker via orthology, IEA based on CAT (Hsa)
- ctl-3 (Catalase): marker via orthology, IEA based on CAT (Hsa)
